Organism: Homo sapiens
Source: Gene Ontology annotations
Aspect: cellular component
Evidence codes: IBA biological aspect of ancestor; IDA direct assay; IEA electronic annotation; IMP mutant phenotype

Genes annotated directly (21):
- BAIAP2L2 (BAR/IMD domain containing adaptor protein 2 like 2): located in, IDA PMID:21743456
- JAM2 (junctional adhesion molecule 2): located in, IDA (part of endothelial cell of umbilical vein) PMID:12239159
- RAP2B (RAP2B, member of RAS oncogene family): located in, IDA (part of intestinal epithelial cell) PMID:23885123
- TIAM1 (TIAM Rac1 associated GEF 1): located in, IDA PMID:20361982
- JAM3 (junctional adhesion molecule 3): is active in, IBA | located in, IDA PMID:15994945
- OPALIN (oligodendrocytic myelin paranodal and inner loop protein): is active in, IBA | part of, IEA
- GJA1 (gap junction protein alpha 1): located in, IDA (part of astrocyte) PMID:11090614
- PKP4 (plakophilin 4): colocalizes with, IDA (existence overlaps interphase) PMID:22965878
- FLCN (folliculin): colocalizes with, IDA (existence overlaps interphase) PMID:22965878
- AHNAK (AHNAK nucleoprotein): located in, IDA (part of myoblast) PMID:21940993
- AFDN (afadin, adherens junction formation factor): located in, IDA PMID:16882694
- AJAP1 (adherens junctions associated protein 1): is active in, IBA | located in, IDA (part of epithelial cell) PMID:14595118
- TJP2 (tight junction protein 2): located in, IDA (part of vascular associated smooth muscle cell) PMID:21679692
- FGFRL1 (fibroblast growth factor receptor like 1): located in, IDA PMID:18061161
- FLOT1 (flotillin 1): located in, IDA (part of enterocyte) PMID:23983584; IEA
- CADM4 (cell adhesion molecule 4): is active in, IBA | located in, IDA (part of endothelial cell) PMID:25893857
- PCDHA10 (protocadherin alpha 10): is active in, IEA
- RAP2C (RAP2C, member of RAS oncogene family): located in, IDA (part of intestinal epithelial cell) PMID:23885123
- FLOT2 (flotillin 2): located in, IDA (part of enterocyte) PMID:23983584; IEA
- VCL (vinculin): is active in, IBA | located in, IMP (part of lung endothelial cell) PMID:26923917; IEA
- BLOC1S6 (biogenesis of lysosomal organelles complex 1 subunit 6): is active in, IBA; IEA

Genes annotated directly: located in, IEA (5):
NECTIN2, NECTIN3, NECTIN1, SCRIB, PECAM1

Further genes annotated to more specific terms (52):
- ACTN1 (actinin alpha 1)
- AKAP6 (A-kinase anchoring protein 6)
- ANK2 (ankyrin 2)
- ANK3 (ankyrin 3)
- ANKRD23 (ankyrin repeat domain 23)
- ATP1A2 (ATPase Na+/K+ transporting subunit alpha 2)
- ATP1B1 (ATPase Na+/K+ transporting subunit beta 1)
- ATP2A2 (ATPase sarcoplasmic/endoplasmic reticulum Ca2+ transporting 2)
- CAMK2D (calcium/calmodulin dependent protein kinase II delta)
- CAV3 (caveolin 3)
- CDH2 (cadherin 2)
- CTNNA1 (catenin alpha 1)
- CTNNA3 (catenin alpha 3)
- CTNNB1 (catenin beta 1)
- CXADR (CXADR cell adhesion molecule)
- DES (desmin)
- DLG1 (discs large MAGUK scaffold protein 1)
- DSC2 (desmocollin 2)
- DSG2 (desmoglein 2)
- DSP (desmoplakin)
- FGF13 (fibroblast growth factor 13)
- FHOD1 (formin homology 2 domain containing 1)
- FXYD1 (FXYD domain containing ion transport regulator 1)
- GJA5 (gap junction protein alpha 5)
- GJC1 (gap junction protein gamma 1)
- ITGB1 (integrin subunit beta 1)
- ITGB6 (integrin subunit beta 6)
- JUP (junction plakoglobin)
- KCNA5 (potassium voltage-gated channel subfamily A member 5)
- KCNJ2 (potassium inwardly rectifying channel subfamily J member 2)
- MYH1 (myosin heavy chain 1)
- NRAP (nebulin related anchoring protein)
- OBSCN (obscurin, cytoskeletal calmodulin and titin-interacting RhoGEF)
- OBSL1 (obscurin like cytoskeletal adaptor 1)
- PAK1 (p21 (RAC1) activated kinase 1)
- PGM5 (phosphoglucomutase 5)
- PIK3CA (phosphatidylinositol-4,5-bisphosphate 3-kinase catalytic subunit alpha)
- PKP2 (plakophilin 2)
- RANGRF (RAN guanine nucleotide release factor)
- SCN1A (sodium voltage-gated channel alpha subunit 1)
- SCN1B (sodium voltage-gated channel beta subunit 1)
- SCN4B (sodium voltage-gated channel beta subunit 4)
- SCN5A (sodium voltage-gated channel alpha subunit 5)
- SLC2A1 (solute carrier family 2 member 1)
- SLC31A1 (solute carrier family 31 member 1)
- SLC8A1 (solute carrier family 8 member A1)
- SLC9A1 (solute carrier family 9 member A1)
- SPTAN1 (spectrin alpha, non-erythrocytic 1)
- SPTBN4 (spectrin beta, non-erythrocytic 4)
- TMEM65 (transmembrane protein 65)
- VAMP5 (vesicle associated membrane protein 5)
- YWHAH (tyrosine 3-monooxygenase/tryptophan 5-monooxygenase activation protein eta)

GO term: cell-cell contact zone
Extended zone of intimate apposition between two cells containing one or more types of intercellular junctions, e.g., the intercalated disk of muscle.
Identifier: GO:0044291
Synonyms: cell cell contact zone
Parent terms: is a cell-cell junction
Child terms with annotated genes: intercalated disc (53)
